Organism: Mus musculus
Source: ChIP-Atlas target genes
Method: ChIP-seq peaks within 1 kb of the transcription start site, averaged over public experiments; at most 1,000 genes are listed

Genes ranked by mean peak score (25):
- Sspn (sarcospan)
- Asmt (acetylserotonin O-methyltransferase)
- Oasl1 (2'-5' oligoadenylate synthetase-like 1)
- Speer4f1 (spermatogenesis associated glutamate (E)-rich protein 4F1)
- Speer4f2 (spermatogenesis associated glutamate (E)-rich protein 4f2)
- Gm21680 (predicted gene, 21680)
- Erdr1x (erythroid differentiation regulator 1 x)
- Smarca5 (SNF2 related chromatin remodeling ATPase 5)
- Gm9758 (predicted gene 9758)
- Dux (double homeobox)
- Spata31e2 (spermatogenesis associated 31 subfamily E member 2)
- Sfi1 (Sfi1 homolog, spindle assembly associated (yeast))
- Gm2832 (predicted gene 2832)
- Rex2 (reduced expression 2)
- Thap1 (THAP domain containing, apoptosis associated protein 1)
- Alyreffm8 (Aly/REF export factor family member 8)
- Alyreffm7 (Aly/REF export factor family member 7)
- Alyreffm6 (Aly/REF export factor family member 6)
- LOC115486427
- Zfp268 (zinc finger protein 268)
- Gm21083 (predicted gene, 21083)
- Gm10406 (predicted gene 10406)
- Gm51573 (predicted gene, 51573)
- Zfp982 (zinc finger protein 982)
- Zfp985 (zinc finger protein 985)

Factor: Hmgn2 (high mobility group nucleosomal binding domain 2)
